# Alitretinoin

Organism: Homo sapiens
Source: Harmonizome dataset DrugBank Drug Targets
Set type: drug
Association: protein-drug associations by manual literature curation
Measurement: association by literature curation

Genes (10):
ABCB1, CRABP1, CRABP2, CYP1A2, RARA, RARB, RARG, RXRA, RXRB, RXRG

Link: http://www.drugbank.ca/drugs/DB00523
